HY5 (Basic-leucine zipper (bZIP) transcription factor family protein) (part 1 of 3)
Arabidopsis thaliana, UniBind robust binding sites

Method: ChIP-seq peaks with a well-placed motif match, within 1000 bases of a transcription start site

Genes with a site, most supported first (7945):
LHY, AT1G01080, AT1G01180, CYP78A8, AT1G01240, AT1G01250, AT1G01270, CYP703A2, AT1G01310, AT1G01390, TBL25, AT1G01453, PIPK11, LEA14, ACS2, AN, ASG4, AT1G01670, PUB54, PRD3, AT1G01710, ATAF1, AT1G04043, AT1G01760, AT1G01770,
AT1G01830, AT1G01840, ARK2, AT1G02020, SPL8, AT1G02110, AT1G02150, AT1G02350, AT1G02475, AT1G02480, CLPP5, AT1G02660, AT1G02670, IMPA-6, AT1G04143, AT1G02700, AT1G02813, AT1G02816, TPK1, AT1G02890, GSTF6, AT1G03030, AT1G03040, AT1G03050, SPI,
AT1G03070, MCCA, AT1G03106, TRM82, AT1G03140, AT1G03150, FZL, AT1G04167, AT1G03260, AT1G03270, AT1G03290, AT1G03440, NET3A, AT1G03510, AT1G03515, AT1G03520, AT1G03640, AT1G03730, TPX2, FLA9, ABCI19, PCS2, AT1G03982, AT1G03990, AT1G04000,
PSAT1, BARD1, TOM22-I, PRP39, SDD1, AT1G04150, TPR3, AT1G04200, KCS2, AXR3, c-NAD-MDH1, AT1G04420, U5.6, AT1G04267, AT1G04273, AT1G04277, AT1G04480, AT1G04500, KAB1, AT1G04770, SPS3F, PDIL2-2, AT1G04985, AT1G04990, PFA-DSP1,
EFE, AT1G05070, AT1G05080, MAPKKK18, AT1G05120, ZIP5, AT1G05340, AT1G05350, KMS2, NTMC2T2.1, UGT74E2, AT1G04407, AT1G05805, AT1G05870, AT1G06000, AT1G06010, AT1G06148, ORA59, AT1G04447, AT1G06200, AT1G06210, AT1G04453, ARA-2, TPS7, FTSH8,
AT1G06480, CalS7, PDS1, AT1G06690, DRIP1, AT1G04513, AT1G04517, AT1G04523, AT1G06860, Plsp2A, TIC110, AT1G06960, AT1G06980, EXO70B2, SLP1, AT1G07040, LSH6, F2KP, AT1G07119, AT1G07128, STN1, AT1G07135, NDA1, UGT71C4, AT1G07380,
RLP1, HAI2, AT1G07480, AT1G07500, ftsh10, AT1G04607, PLL5, DSI-1VOC, AT1G07660, ECA4, AT1G04623, AT1G07728, AT1G07750, AT1G07760, AT1G07820, AT1G07830, AT1G07870, AT1G07885, APX1, RNL, AT1G07930, NF-YC10, AT1G07985, AT1G08040, VPS41,
AXS2, AT1G08210, AT1G08400, AT1G08410, CRT3, HDA08, CPNIFS, ENODL18, ALB1, ACHT4, AT1G08592, EDR1, CSD1, NF-YC9, BIP3, RBOHB, AT1G09176, SARA1A, CRT1b, GolS3, AT1G09470, AT1G09480, AT1G09500, AT1G09520, AT1G09600,
AT1G09645, XBCP3, AT1G09980, AT1G10020, BCAT-2, AT1G10090, AT1G10150, SK18, GRP23, AT1G10280, AT1G10410, PUB18, AT1G10590, AMSH2, PRS3, SEX1, AT1G04827, AT1G10865, FD1, MLO4, AT1G11010, AT1G11020, AT1G11040, AT1G11050, AT1G11090,
AT1G11175, SCAMP2, AT1G11210, AT1G11230, AT1G11390, PYM, AT1G11440, AT1G11480, AT1G11592, AT1G11700, AT1G04873, SS3, AT1G04913, AT1G11880, SEC22, APA1, AT1G11915, AT1G11960, AT1G11970, AT1G12030, FMO GS-OX5, AT1G12170, AT1G12180, AT1G12250, AT1G12290,
MIR472, AT1G12300, AT1G12320, PHR1, AT1G12380, ARK3, AT1G12460, AT1G04963, AT1G12600, LPLAT1, AT1G12650, RBL6, AT1G12760, AT1G12800, AT1G12990, AT1G13000, AT1G13010, EIF4B2, CYP71B28, AT1G13143, AT1G05007, AT1G13380, AT1G13640, AFP2, AT1G13820,
PAP2, AT1G13910, AT1G05037, ELF5A-1, WRKY4, AT1G14010, AT1G14020, UCP3, PnsL2, AT1G14200, AT1G14205, AT1G14345, UTR3, AT1G05083, IQD28, AT1G14430, MIOX1, THH1, TTA1, NUP155, NUDT18, PCR1, HMGA, GAI, AT1G05137,
AT1G15002, AT1G15010, QSOX1, AT1G15060, LPP2, AT1G15140, AT1G15150, AT1G15165, AT1G15170, ATHSRP54A, AT1G15320, AT1G15330, MBD10, GLYI4, PWP2, AT1G15450, BOR4, AT1G15670, AVP1, AT1G05193, AT1G15730, AT1G15740, AT1G05197, TPL, AT1G15840,
AT1G15930, AT1G05213, AT1G15970, PnsB1, WAKL4, AT1G16290, GAPCP-2, OCT6, AT1G05233, AT1G16510, AT1G05243, AT1G16560, SR45, AT1G05247, AT1G16630, AT1G05253, HCF173, AT1G05257, UP6, AT1G16740, VHP2;2, AT1G16790, AT1G16850, EBS3, AT1G05283,
SPS2, AT1G05287, STIPL1, AT1G17090, HBP1, UBP15, CAT8, AT1G17145, AT1G17350, UBP1B, JAZ5, EER4, TRFL3, AT1G17500, AT1G17600, AT1G17615, AT1G17620, NOF1, AT1G17744, PGDH, AT1G17850, AT1G17860, AT1G17960, AT1G17970, AT1G05373,
AT1G18070, AT1G18090, AT1G05383, E12A11, RABA6b, EBS5, AT1G18270, AT1G18280, AT1G18335, AT1G18382, AT1G18390, AT1G18460, MYB51, AT1G18610, PDCB3, AT1G18660, AT1G18720, PnsB4, AT1G18740, AT1G05417, AT1G05423, AT1G05427, AT1G05433, AT1G18745, AGL65,
AT1G18770, AT1G18773, AT1G18820, AT1G18830, ICS2, AT1G18900, AT1G18940, AT1G19000, AT1G19110, AT1G19140, Lhca6, AT1G05473, JAZ1, AT1G19210, AT1G19290, PARVUS, AT1G19310, BES1, AT1G19460, AT1G19490, AT1G19530, AT1G19650, AT1G19660, CLH1, AT1G19680,
PUP14, AT1G19860, iqd32, AT1G19880, MGH3, AT1G19970, AT1G19980, AT1G20030, AT1G05527, AT1G20070, AT1G20100, AT1G20110, AT1G20170, AT1G20180, AT1G20225, AT1G20230, AT1G20270, AT1G20280, DRT112, TIM17-1, COR47, ERD10, AT1G20460, AT1G20480, OPCL1,
AT1G20515, HMGB3, AT1G20770, SAUL1, AT1G20823, AT1G20820, MCD1, AT1G20870, AT1G20875, AT1G20890, AT1G05613, AT1G21000, AT1G05617, AT1G21010, AT1G21050, IGMT3, AT1G05653, AT1G21326, AT1G21350, AT1G21400, AT1G21510, AT1G21590, AT1G21670, PDIL1-1, AT1G21770,
AT1G21780, AT1G21790, p24delta5, AT1G21920, AT1G21950, TGA3, AT1G22160, AT1G05727, AT1G22180, ZYP1a, AT1G22270, MBD8, AT1G22320, AT1G22330, UGT85A5, AT1G22403, AT1G22470, AT1G05753, ATL15, AT1G05757, AT1G22510, AT1G22600, MYB3, AT1G22750, GI,
AT1G22810, AT1G22830, AT1G22850, AT1G22860, AT1G22882, AT1G22930, FRO3, AT1G23040, AT1G23070, AT1G05787, AT1G23110, AT1G23120, PGM3, GGT1, AT1G23330, AT1G23440, PERK12, SRO2, AOR, AT1G23750, RSZ21, CSLA10, AT1G24080, AT1G24090, AT1G24130,
FH4, LGT9, AT1G05863, EMB2421, AT1G24350, AT1G24360, TNO1, AT1G24600, ASB1, AT1G05947, AT1G25275, AT1G25375, NDT2, BBX15, AT1G25510, AT1G25520, TEM1, DCP5, AT1G26270, AT1G26690, AT1G26790, AT1G26800, ORC6, AT1G26850, AT1G26930,
AT1G27050, AT1G27150, AT1G27290, AT1G06083, AT1G27300, AT1G27330, AT1G27350, AT1G27470, AT1G27480, IRX9-L, AT1G27670, STZ, SAT32, ATCSA-1, AT1G27930, AT1G28140, AT1G28250, DYL1, ERF11, GRX480, SYP61, AT1G28530, AT1G28540, AT1G28680, AT1G29060,
AT1G29070, ERD2, COR314-TM2, COR413IM1, CAB1, NUDX25, PDH-E1 BETA, AT1G30130, AT1G30190, AT1G30290, AT1G30300, AT1G30320, NF-YA7, AT1G30515, AAE14, EMB2279, AT1G30630, AT1G30640, AT1G30660, AT1G30680, AT1G30690, AT1G06373, PUP4, AT1G31150, LBD4,
AT1G31410, FEI1, NFD4, SGR2, AT1G31760, AT1G31790, CYP97A3, ACBP6, BRX, XLG3, AT1G06473, AT1G06483, PRK, IWS1, AT1G06527, ATDAD1, AT1G32220, HSFA1D, AOX1D, AT1G32410, FdC2, AtLEA4-1, MYC2, AT1G06607, AT1G32710,
AT1G32730, AT1G32928, NAC014, GTL1, AT1G06667, AT1G33330, AT1G33415, AT1G33420, AT1G33600, AT1G33610, AT1G33970, UPF3, EPF2, AT1G34418, AT1G34420, AT1G34630, RALFL5, AT1G35560, CINV1, ANNAT1, AT1G36050, AT1G36060, AT1G36380, NIA2, AT1G42480,
BZIP60, LCV2, AT1G43580, AT1G44000, CYCA1;1, ALDH3H1, CH1, NPQ4, TRX5, Lhca5, AT1G46554, RD21A, AT1G47130, AT1G47380, AT1G47530, AT1G47970, AT1G07477, AT1G48280, DGAT3, DHNAT1, AGO1, AT1G48430, AT1G48440, AT1G48550, AT1G48560,
ATHAL3B, HON5, AT1G48740, MIR157d, AT1G48830, AT1G48840, AT1G07507, NUC-L1, AT1G48953, AT1G48960, AT1G49000, ACT8, AT1G49420, AT1G49450, AT1G49500, ICK5, CXE5, NQR, AT1G49680, FUT12, AT1G49830, AT1G49832, AT1G49850, AT1G49870, AT1G49900,
BUB3.2, AT1G07603, AT1G50000, TUA2, AT1G50020, BCAT7, AT1G50100, FTSH1, AT1G50290, AT1G50380, AT1G50450, AT1G50659, AT1G50660, AT1G07673, AT1G50730, AT1G07693, AT1G50890, GDC1, CRR41, FBH3, UCN, AT1G51200, AT1G51210, NFU5, AT1G07733,
AT1G07737, AT1G51400, AT1G51402, AT1G51430, 4CL1, DOF1, AT1G51745, AT1G07773, AT1G07803, AT1G52325, AT1G52330, AT1G52342, AT1G52565, AT1G52590, AT1G52600, AT1G52615, AT1G52618, AT1G52710, AT1G52720, AT1G52780, AT1G52860, AT1G52870, AT1G07843, NAC019, GPCR,
AT1G52930, AT1G53025, SPA4, AT1G53200, AT1G53210, DJ1B, AT1G53282, TLP7, AT1G53400, AT1G53460, MSL4, NTMC2T6.1, MSRB1, RPT1A, AT1G53790, AT1G53800, AT1G53935, GLIP2, AT1G54050, ASIL1, ALDH7B4, AT1G54110, AT1G07957, EIF4A-2, AT1G54500,
AT1G07977, AT1G54670, AT1G54680, TLP18.3, NF-YC3, MED9, AT1G55090, FRUCT5, AT1G55140, RH20, PLDEPSILON, PRA7, AT1G55265, DEK1, AT1G55365, NDF5, BCDH BETA1, TBP2, AT1G55525, AT1G55550, PSAG, AT1G55673, AT1G55675, AT1G55690, SIP1,
AT1G55805, UKL3, AT1G55820, NAC1, AT1G56040, AT1G56045, AT1G56080, AT1G56085, AT1G56165, NF-YC2, EMB1303, AT1G56220, SAR1B, CRT1a, TPR5, PBG1, AT1G56500, GolS2, AT1G56660, AT1G57540, AT1G57600, Cand1, AT1G57770, CAT2, MSL3,
EMB1674, RXW8, AT1G08257, CW9, AT1G59690, GSTU16, AT1G59910, AT1G60095, PUB19, ARPC3, CB5LP, AT1G60670, FED A, AT1G61100, AT1G61200, DWA3, FBS1, AT1G61780, AT1G61790, AT1G08443, PPR336, AT1G61880, AT1G61890, AT1G61910, AT1G61980,
AT1G62030, APR2, AT1G62290, WRKY6, AT1G62305, AT1G62370, AT1G62422, AT1G62530, BETA-VPE, NG1, AT1G62780, AT1G62790, AT1G62870, ddf2, AT1G63240, AT1G63290, AT1G63390, AT1G63400, AT1G63490, AT1G63840, ISPF, AT1G63980, AT1G64050, RTNLB3, DAA1,
AT1G64120, AT1G64130, AT1G08653, AT1G64140, CHX16, AT1G64190, AT1G64195, AT1G08673, AT1G64385, AT1G64455, AT1G64460, AT1G64850, SIGA, HEXO3, AT1G65830, AT1G66130, CMPG1, AT1G66190, AT1G66890, SVL2, AT1G67020, AT1G67025, ZFP6, AT1G08897, AT1G67310,
AT1G67360, AT1G67365, AT1G67480, REV3, LOX6, AT1G67590, AT1G67700, SUFE2, AT1G67880, AT1G67910, AT1G67920, POD1, ATTPS6, FKF1, AT1G68140, BBX27, AT1G08973, AT1G68300, AE7, AT1G68360, AT1G68440, AT1G68470, AT1G08993, AT1G08997, AT1G68580,
AT1G68620, AT1G68670, PPC4, NUDX1, AT1G68770, LINC3, CLE12, bZIP, AT1G68950, MGP3, AT1G69000, BIM2, AP1, AT1G09047, AT1G69252, ELF5A-3, NAP, CYP704B1, AT1G09067, AGL94, AT1G69570, ZFHD1, AT1G09097, WRKY36, AT1G69900,
AT1G70000, LGT8, AT1G70160, AT1G70209, CYCD1;1, AT1G70280, AT1G09177, AT1G70420, PERK13, AT1G70480, ARFA1D, AT1G09187, AT1G70500, AT1G70505, AT1G70590, AT1G70600, ABCB26, HWI1, GH9B1, AT1G70720, PGM2, AT1G70880, AT1G70949, AT1G70950, AT1G71000,
AT1G09217, AT1G71020, AT1G71080, AT1G71090, AT1G71110, AT1G71210, EBS1, CSN5B, GDPD4, AT1G71350, U5.12, CK1, AT1G71710, AT1G71780, CPB, AT1G71840, AT1G71850, PTP1, ABCG25, AT1G71970, AT1G71980, AT1G72020, AT1G72030, dNK, TFIIIA,
AT1G72100, AT1G72160, AT1G72170, AT1G72190, AT1G72200, ERO1, PUM23, ALAAT2, AT1G72410, AT1G72420, AT1G09307, JAZ6, AT1G72500, AT1G72510, GER1, AT1G72620, AT1G09333, TRFL6, AT1G09337, AT1G72740, TIM23-2, AT1G72755, AT1G72760, HAB1, AT1G72790,
AT1G72820, NF-YA3, AT1G09357, AT1G72950, BGAL17, PYL3, AT1G09363, AT1G73020, VPS46.2, AT1G73050, LPA3, AT1G09367, SUVH3, AT1G73120, AT1G73130, GTE3, AT1G73160, AT1G73170, AT1G73230, AT1G73390, AT1G73480, AT1G09387, MKK9, NUDT21, AT1G73560,
AT1G73570, AT1G09393, AT1G09397, MPK15, MIR159a, SARD1, AT1G73875, AT1G73885, AT1G73920, AT1G73980, SPPA, SOT16, AT1G09427, RLP16, AT1G74205, GDPD5, AT1G74450, AT1G74470, AT1G74510, AT1G09493, GASA6, IQD31, TRZ1, EDS16, CPK30,
AT1G74770, AT1G74780, AT1G74840, PTAC2, AT1G74860, TIFY10B, AT1G75060, AT1G75070, JAC1, AT1G09537, AT1G75170, AT1G09543, AT1G75180, AT1G75190, AT1G75200, AT1G75210, AT1G75360, BBD1, AT1G75400, UBC16, AT1G75490, AT1G09567, AT1G75510, SRS5, AT1G75530,
AT1G75560, AT1G75570, AT1G75590, AT1G75600, LQY1, HVA22G, AT1G75730, AT1G75770, AT1G75785, AT1G09577, CLV1, AT1G75960, AT1G76010, AT1G76020, VAB1, PETE1, sks5, ERD14, AT1G76380, PUB43, ATL8, AT1G76440, AT1G76450, CP12-3, AT1G76570,
AT1G09633, AT1G76590, AT1G76600, OPR1, COG0212, AT1G76740, IGMT5, AT1G76878, GT2, AT1G09697, AT1G77060, AT1G09703, ADH1, SKIP, AT1G77190, AT1G77250, AT1G77260, AT1G77270, AT1G77290, CYCA1;2, BGAL16, AT1G77420, AT1G09733, NAC032, AT1G77480,
TAPX, AT1G77500, PDIL1-2, LACS9, AT1G77680, AT1G77682, AT1G77750, NIA1, AT1G77765, AT1G77770, AT1G77780, AT1G77800, SULTR1;2, AT1G09773, AT1G78040, AT1G78070, RAP2.4, AT1G09793, AT1G78230, AT1G78250, GSTU19, AT1G78400, AT1G78420, AT1G09823, AT1G78560,
RHM1, NADK3, LZF1, AT1G78640, POLD3, GGH2, BEH4, AT1G78790, AT1G78840, AT1G78895, VHA-A, AT1G78910, LUP1, AT1G78995, AT1G79020, PSBR, AT1G79090, AT1G79100, MST1, ECT8, NUA, AT1G79290, AT1G79300, MC7, MC4,
CYP79C1, OCT5, AT1G79520, AT1G79529, GAPCP-1, AT1G79630, AT1G79640, AT1G09897, RAD23B, AT1G79660, AT1G79710, ELF7, NADP-ME4, DTA4, FHY1, ENODL7, AT1G80030, TMM, CBSX4, PP2-B11, AT1G80130, AT1G80170, ERH3, AT1G80440, NHO1,
AT1G80530, AT1G80640, HA9, WRKY40, AT1G09987, AT1G80850, J8, AT1G80950, AT1G80960, AT2G01080, RHA2B, QSOX2, AT2G01275, MEE65, PIN4, AT2G01422, PAHX, AT2G01540, AT2G04015, AT2G01580, CRR3, AT2G01600, MEE11, PDLP6, AT2G01667,
AT2G01720, CPSF73-II, AT2G01913, PQL3, AT2G01920, TOM3, AT2G02400, AT2G02410, PLPB, UTR1, GSTF3, AT2G04435, U2.10b/12, AT2G04465, AT2G03020, AT2G03280, AT2G03290, WRKY3, NRP1, MIR398a, PAP9, AT2G03700, PI4K GAMMA 7, LACS8, AT2G04740,
AT2G05160, AT2G05518, AT2G04955, AT2G04965, AT2G05765, AT2G05830, AT2G05920, AT2G06025, OPR3, AT2G07000, AT2G11890, AGT, AGL44, AT2G14255, AT2G14460, AT2G14520, AGP9, AT2G15320, FUT4, AT2G15695, AT2G15950, AT2G15960, AT2G06615, AT2G16365, AT2G06635,
TOC132, ADF5, MYB7, PIP2;8, UBC23, PHT3;3, AT2G17300, AT2G06945, AT2G06955, HMGB4, cPT1, STY8, VPS35A, ERD7, AT2G17845, AT2G17850, CSP3, AT2G17880, TAF14, HIS1-3, VND1, AT2G18070, AT2G18090, AT2G18110, MPK7,
AT2G18193, AT2G07055, AT2G18220, PPa2, AT2G18240, AT2G18340, HB24, TTN5, GUT15, AT2G18560, AT2G18670, AT2G18680, AT2G18735, AT2G18740, AT2G18780, AT2G18860, AT2G18876, AT2G18980, AT2G19340, AT2G19350, TET2, OZF1, HBT, TRM17, AT2G20250,
PSAE-2, AT2G20360, AT2G20390, AT2G20400, AT2G20420, AT2G20515, FLA6, AT2G20560, AT2G20562, SUR1, PIA1, AT2G20635, AT2G20670, AT2G20720, AT2G20721, AT2G20760, GCL2, AT2G20830, AT2G20835, PSB29, MCM10, SYTA, AT2G21180, AT2G21250, AT2G21430,
AT2G21500, AT2G21720, AT2G21780, AT2G21820, AT2G21830, AT2G21930, SKIP6, AT2G21960, SEP2, AT2G22080, AT2G22100, AT2G22110, AT2G22120, PLAT2, AT2G22180, MIPS2, AT2G22241, AT2G22426, RIBA2, AGP2, AT2G07585, AT2G07595, AT2G22482, AT2G22590, AT2G22760,
AT2G22790, NAGS1, SCPL11, AT2G23118, AT2G23120, NRAMP3, GH3.3, AT2G23360, AT2G23370, CLF, AT2G23390, ICK1, XLG1, AT2G07940, RTNLB13, LYK4, AT2G23790, AT2G24040, ASG1, AT2G24130, HHP3, CYP71B6, AT2G24250, AT2G08025, AT2G24360,
AT2G24395, AT2G24440, AFR, AT2G24550, AT2G24780, COL3, CIPK16, SDF2, AT2G25310, AT2G25320, AT2G25430, AT2G25450, AT2G25460, EBF1, AT2G25530, DBP1, AT2G25625, PAPS2, AT2G25870, AUR2, AT2G25890, ELF3, AT2G25950, AT2G25964, AT2G26030,
AT2G26110, ftsh4, HSFA2, MIR825, PEX10, AT2G26355, AT2G26515, WEB1, AT2G26800, AT2G27080, AT2G27180, NTL8, AT2G27310, OTLD1, AT2G27389, AT2G27390, AT2G27420, AT2G08205, NF-YB11, AT2G27480, AT2G27500, AT2G27720, AXS1, AT2G27950, AT2G28200,
AT2G08255, NCRK, AT2G28390, AT2G28430, AT2G28440, AT2G28720, AT2G28780, ALB3, OEP16-1, CXIP4, AT2G28920, AT2G28940, PUM3, SMO2-2, AT2G08340, GSTU7, AT2G29430, GSTU5, AT2G29452, TIM10, RPC14, TUB7, ENOC, AT2G29605, AT2G29620,
AT2G29628, THIC, PHT4;1, OTP81, AT2G29770, AT2G29970, AT2G30000, TBL45, AT2G30020, ZIP6, AT2G30100, UBA1, AT2G30115, EMB3147, BLOS1, SIP4, AT2G30362, FC2, AT2G30600, AT2G30766, AT2G30780, GSTF9, VAR2, AT2G31005, AT2G31010,
AT2G31090, AT2G31130, RUS2, ADF6, ERF15, CDT1A, GLX2-5, AT2G31560, AT2G31580, AT2G31585, AT2G31800, AT2G31810, MRL7-L, AT2G31850, AT2G31940, CYS2, AT2G31981, AT2G32020, PUR ALPHA-1, AT2G32090, AT2G08505, AT2G32315, AT2G32320, AT2G32415, MAPKKK17,
EMB2795, AT2G08530, AT2G32640, AT2G32650, AT2G08535, RLP22, AT2G32795, AP4.3A, AT2G32970, AUG2, GH9B8, ATP3, RLP26, AT2G33051, RLP27, AT2G33180, XID, AT2G33250, AT2G33350, PRPL28, AT2G33520, scpl46, CPL3, GALS1, LYK5,
AT2G33585, CRL1, AT2G33630, AT2G33640, AT2G33685, PP2CG1, AT2G33830, AT2G33847, AT2G08645, AT2G08650, AT2G34110, AT2G34250, AT2G34330, AT2G34325, LHB1B2, LHB1B1, AT2G34450, AT2G34460, AT2G34590, AT2G34620, ABCC2, WRKY35, AT2G34930, VSR5, AT2G34985,
AT2G34990, ARAD1, NPSN11, LEA18, EYA, AT2G35330, AT2G35343, AT2G35345, AT2G08735, BRXL1, AT2G35605, FEI2, AT2G08750, AT2G35680, ACX5, AT2G35730, SAMTL, FLA16, AT2G08775, AT2G35880, EDA12, AT2G36026, AT2G36030, AT2G36090, AT2G36140,
AT2G36145, AT2G36200, AT2G08780, AT2G36220, APG10, AT2G36240, ABI5, AT2G36280, AT2G36300, FACE2, URH1, SBE2.1, AT2G36470, LOS2, AT2G36580, AT2G36670, GAMMA-TIP, AT2G36885, AT2G36895, AT2G08845, TKI1, AT2G36980, SIGF, AT2G37000, NAP12,
AT2G37150, AT2G37160, AT2G37220, AT2G37240, ADK, AT2G08860, TTG2, AT2G37585, AT2G37600, AT2G37660, AT2G37670, TBL15, AT2G37750, AKR4C8, AT2G37880, AT2G08900, AT2G08905, AT2G08910, AT2G08915, SOUL-1, AT2G38000, DET2, PHT4;2, AT2G08935, PYL4,
AT2G08955, MIR390a, AT2G08960, DREB19, AT2G38350, AT2G38370, AT2G38465, TFIIS, AT2G38610, PECT1, HTA8, AT2G38820, YLS5, AT2G08990, AT2G39000, EMB2799, AT2G39130, ATATH8, AT2G09025, AT2G39260, AT2G39270, AT2G39280, PGP1, AT2G39390, AT2G39400,
AT2G39420, MTP11, RPL23AA, ACR9, AT2G09060, AT2G09065, AT2G09070, AT2G09075, RCA, RNS2, P5CS1, AT2G39805, HOS1, AT2G39980, EIF2, AT2G09110, ELF4, LHCB4.3, FER4, AT2G40310, PYL6, DREB2C, AT2G40400, AT2G40480, HEME2,
AT2G40510, KT2, AT2G40600, AT2G40640, ATG18C, RHC1A, UMAMIT11, MYBC1, AT2G41000, LCR51, CAMBP25, AT2G09210, AT2G41020, AT2G09220, TCH3, AT2G09225, AT2G41105, CAM2, BHLH100, AT2G09250, AT2G41312, WIH2, ERD15, GPT, AT2G41640,
ABCA1, AT2G41705, AT2G09305, AT2G41710, AT2G41750, AT2G41760, AT2G41790, AT2G41830, AT2G41870, AT2G09315, OXS2, AT2G41945, AT2G41950, AT2G41960, AT2G41990, AT2G42030, AT2G42110, AT2G09335, AT2G09345, AT2G42230, AT2G42240, AT2G42247, AT2G09355, AT2G09360, AT2G42290,
AT2G42300, AT2G42350, AT2G42360, AT2G42390, AT2G42560, AT2G09380, MAX2, AT2G42750, CSY3, AT2G09405, PAR1, MPK20, AT2G42900, AT2G42910, AT2G42940, AT2G42950, AT2G42970, AT2G42975, PIF4, AT2G43120, AT2G43240, AT2G43320, INT1, AT2G09445, AT2G09450,
AT2G43500, AT2G43540, AT2G43550, CHI, IQD14, SSI2, AT2G43780, MPK6, AT2G44060, AT2G44360, EML4, PEN2, AT2G44510, GH9B11, AT2G44578, DL1D, RAB6A, MTACP-1, AT2G09535, AT2G44660, AT2G44710, DAD1, AT2G09585, AT2G09590, AT2G44920,
AT2G44940, AT2G44970, ASG3, EMB2766, AT2G45023, AT2G45030, AT2G45040, SEC61 BETA, AT2G45100, EXPB4, AT2G45120, GOS12, AT2G45290, AT2G45300, AT2G45315, AT2G09605, AT2G45360, BEN1, LBD18, AT2G09620, AT2G09625, AT2G09630, AT2G09635, DHDPS2, AUR3,
AT2G45590, AT2G45600, AT2G45630, TCP9, AT2G45700, AT2G45710, AT2G45720, AT2G45730, PEX11D, AT2G45750, BAP2, AT2G45820, DTA2, BAM7, ROPGEF4, AT2G45910, AT2G09675, ATI1, AT2G45990, AT2G46000, BRM, AT2G46060, AT2G46170, AT2G09680, AT2G09685,
AT2G09690, AT2G09695, AT2G09700, AT2G09705, AT2G46192, ABIL1, GBF3, AT2G46290, AT2G46300, AT2G46308, CRF5, AT2G46320, SPA1, AT2G46360, PI4K GAMMA 4, AT2G46520, ARF11, AT2G46535, AT2G46580, RS31a, AT2G46640, AT2G09755, CRK3, KCS13, AT2G46735,
GulLO5, AT2G46765, PRR9, ZAT, PSI-P, DUF4, AT2G46850, AT2G46930, AT2G09765, AT2G46995, AT2G09780, AT2G47010, MIR408, PTI1-4, POP1, CAO, MYB12, UNE5, AT2G09915, AT2G09925, AT2G47630, AT2G47670, ALG3, TSPO, AT2G47820,
AT2G47890, CRR6, NET3C, AT2G47960, AT2G48000, RKF3, AT2G48020, AT3G01030, RP2, AT3G01210, AT3G00995, VMA10, AT3G01400, AT3G01490, AT3G01516, AT3G01520, AT3G01570, AT3G01572, AT3G01580, AT3G01590, AT3G01740, AT3G01810, AT3G01850, AT3G01860, SOX,
AT3G01920, AT3G02010, AT3G02100, AT3G01075, AT3G02120, TMAC2, PTF1, AT3G01115, AT3G02315, AT3G02320, AT3G02330, AT3G02335, AT3G02340, GAUT9, AT3G02370, COL2, AT3G02390, AT3G02400, ICME-LIKE2, SAMDC, LBD41, MEE31, STE1, AT3G02715, DJ1D,
PFA-DSP3, AT3G02910, MCC1, HSFA1E, AT3G03100, XPO1B, AT3G03150, AT3G03160, AT3G03170, AT3G03210, UGP1, AT3G03272, AT3G03280, AT3G03341, AT3G03350, AT3G03440, RGL2, CYP89A9, AT3G03550, AT3G03620, AT3G03680, SDG20, AT3G03790, AT3G03870, AT3G03890,
AT3G04040, NAC047, GAPC1, SEC, AT3G04250, LTL1, PEX12, AT3G04500, THA2, AT3G04525, DAN1, WRKY39, AT3G04860, AT3G01525, DRT102, AT3G04890, ACP1, AT3G01555, NHX2, ERCC1, AT3G05230, AT3G05260, RLP31, ALY2, AT3G05390,
AT3G05400, AT3G05425, AT3G05430, RAD9, AT3G05500, AT3G05510, CPA, AT3G01655, TOPP9, RPL18, PLDP2, RLP32, RLP33, AT3G05670, U1.7, AT3G05700, SYP43, INVH, AT3G05830, RCI2B, AT3G06125, AT3G06280, SAC3B, P4H2, AT3G01855,
A/N-InvC, AT3G06520, AT3G06590, AT3G36659, AT3G06670, AT3G06750, AT3G01895, AT3G06780, BCE2, SGT, AT3G07025, AT3G07090, AT3G07120, PAP15, GSL10, AT3G07170, AT3G07195, AT3G07200, AT3G07320, CSLC6, PUB9, AIR12, AT3G07460, AT3G07470, AT3G07480,
AT3G07580, AT3G07590, COL9, p24beta2, AT3G02055, SCN1, PIP5K6, AT3G08020, AT3G08530, KOB1, iPGAM2, AT3G08600, S6K2, PK1, ATSIK, AT3G08780, AT3G08790, AT3G08890, AT3G08910, AT3G08920, AT3G08930, AT3G08960, ATERDJ3A, AT3G09000, AT3G02195,
AT3G09340, Fes1A, AT3G09360, MYB3R-3, PLL3, AT3G09440, AT3G09470, AT3G09480, AT3G09490, EXO70H4, EXO70H3, AT3G09580, AT3G09585, AT3G09590, AT3G09595, RVE8, HCF152, AT3G09690, AT3G09850, AT3G09860, AT3G10015, OMR1, AT3G10060, MEE67, AT3G02295,
AT3G10210, EMB2804, AT3G10290, AT3G10300, AT3G10330, PAL4, SCPL49, AT3G10415, SPD1, NAC052, NAC053, ASD1, MIR158a, AT3G10750, BZIP28, AT3G10915, MSD1, AT3G10970, AT3G10974, SAG20, AT3G10990, AT3G11000, FER2, AT3G11130, ATE2,
AT3G11250, PP2CA, AT3G02395, AT3G02405, AT3G11415, AT3G11560, AT3G11580, AT3G11590, DGD1, FLA18, AT3G11770, ANT1, UBP13, AT3G12000, AT3G12010, TBL1, FAD2, AT3G12130, SCPL15, TGA6, RBR1, AT3G12290, BUG22, AT3G12320, ARP5,
AT3G12385, AT3G12390, CYSB, AT3G12502, AT3G02535, AT3G12510, TRFL9, AT3G12620, SAP5, AT3G12835, AT3G12910, AT3G02605, AT3G12970, AT3G12977, AT3G13040, AT3G13130, ATSPO11-1, AT3G13310, WIP3, AT3G13430, TBP1, DIN4, AT3G13510, AT3G13660, PRA8,
MIR823, AT3G13740, ATBFRUCT1, AT3G02785, AT3G13800, RHD3, AT3G13880, AT3G13940, AT3G02805, AT3G02815, AT3G02825, NF-YA6, AT3G14060, AT3G14067, AT3G14075, LSM1B, EXO70D3, AT3G14100, AT3G02855, HAOX1, AT3G14140, HAOX2, AT3G14160, ASIL2, AT3G02895,
FAB1B, AT3G14360, NCED3, GGPS3, AT3G14560, NTMC2T6.2, AT3G14595, CYP72A14, CYP72A15, AT3G02995, SWEET2, AT3G14840, TBL41, AT3G14870, AT3G14880, AT3G14890, EMB3120, AT3G14910, HEME1, DJ1A, AT3G15090, CUC1, AT3G15180, AT3G15200, AT3G03035,
AT3G03045, AT3G03055, AT3G03065, AT3G15220, AT3G15240, AT3G15280, AT3G15290, AT3G15350, SPA3, AT3G15359, TRX-M4, AT3G15420, AT3G15430, AT3G15480, NAC3, NAC2, AT3G15520, AT3G15534, IAA19, AT3G15548, AT3G15550, UVR3, AT3G15635, MBD11, ROD1,
PIFI, FAD5, AT3G15860, AT3G15870, AT3G03175, AT3G15930, PDX1.2, AT3G16160, AAE13, AT3G16175, AT3G03225, AT3G16210, MIR5023, AT3G16220, AT3G16280, EMB2083, AT3G16300, AT3G16350, NSP1, MLP-300B, AT3G03335, PAP1, AT3G16510, AT3G16560, RALF23,
PLDP1, AT3G03375, TPR2, AT3G16840, AT3G16850, AAE7, AT3G16940, AT3G16990, UBC32, HCF107, AT3G17090, TAS3, UPL6, HS1, AT3G17250, RPL3P, CRSH, CIPK1, HYH, RBL14, ENA, AT3G17770, AT3G17780, AT3G17800, PYD1,
JAZ3, MPK9, AT3G03615, BGLU44, AT3G03635, AT3G18170, AT3G18210, AT3G18215, BTS, AT3G18350, AT3G18360, AT3G18362, WNK6, ACT2, AT3G18915, AT3G18950, MEF20, ETP1, AT3G19000, AT3G19002, AT3G19020, AT3G19100, PREP1, PARC6, ATG2,
AT3G19274, AT3G03815, ABF4, AT3G19390, AT3G19540, PUT5, AT3G19560, BUB3.1, AT3G03875, AT3G19690, AT3G19780, AT3G19790, AT3G19800, AT3G03915, AT3G19870, AT3G19970, AT3G20015, UBC19, PUM5, EHD1, AT3G20300, AT3G20340, UBP14, AT3G20640, AT3G20710,
AT3G20720, AT3G20820, NFU4, PSBTN, RBL, BBX32, AT3G04065, AT3G21210, AT3G21215, MKK5, AT3G21320, AT3G21400, AT3G21405, DMP2, UGT84A2, AT3G21600, AT3G21690, PEX22, BBX31, AT3G22070, AT3G22100, AT3G22250, AOX1A, AT3G22440, ARFC1,
AT3G22970, IAA2, AT3G23080, TDR1, FIB4, EDA6, AT3G04475, AT3G04495, AT3G23570, RNR2A, AT3G04555, AT3G23605, DSPTP1, KINESIN-12B, AT3G23700, Tic22-III, BAM1, GATA1, GFAT, GR1, AT3G24180, AT3G24190, NCED6, AT3G04685, MSH7,
MBF1C, ALDH2C4, HSFC1, AT3G04775, AT3G24612, AT3G24614, AT3G24615, TRM34, CLE41, AT3G24840, AT3G25240, AGC2-1, AT3G25410, AT3G25480, AFH1, GLYR1, LAG1, AT3G25700, AT3G25805, AT3G25880, NIMIN-2, AT3G04995, AT3G26135, CYP71B23, CYP71B34,
AT3G26360, AT3G26370, AT3G26440, AT3G26580, AT3G26630, LWD2, AT3G26750, AFB2, AT3G26910, AT3G26935, ARP2, AT3G27090, AT3G27110, AT3G27120, AT3G27210, AT3G27220, AT3G27230, GTE8, AT3G27270, AT3G27330, SDH2-1, AT3G05305, KLCR2, UVH3, AT3G28430,
AT3G28660, AT3G29075, PHS1, AFP3, AT3G05995, AT3G06075, AT3G30739, AT3G42150, DAYSLEEPER, AT3G43110, AT3G44100, AT3G44190, NIT1, NIT3, AT3G44380, AT3G44450, AT3G44740, HDA3, AT3G45040, AT3G45050, SETH2, AT3G45230, AT3G45310, TET3, PHOT1,
AT3G45820, AT3G45830, EXLA1, AT3G07315, HTB9, AT3G46020, HTB11, RPS15AD, AT3G46450, ACT12, TRFL1, RDUF1, AT3G46630, PCL1, PTAC16, AT3G07545, RABA2c, AT3G46920, AT3G46930, AT3G07625, AT3G47000, ftsh7, AT3G47070, AT3G47080, ASN1,
AT3G47341, AT3G07765, LHCA4, TCP14, PYE, AT3G07805, ABCA2, AT3G47830, SUO, AT3G48140, AT3G07895, AT3G48200, MIR861, AT3G07945, AT3G48440, AT3G48510, AT3G07985, CYP94B3, KING1, CXE12, GSA2, AT3G48800, AT3G48810, AT3G48820, AT3G48830,
PHT3;2, AT3G48980, AAE3, AT3G49115, AT3G49140, AT3G49210, AT3G49320, AT3G49330, NAC062, AT3G49540, LSU3, ATG13, BCAT3, AT3G08075, AT3G49720, AT3G49796, AT3G49800, ARLA1C, AT3G49930, MYB77, PEN3, CEJ1, AT3G50270, AT3G50380, AT3G08125,
AT3G08130, KRP2, AT3G50650, AT3G50690, MIR8167c, AT3G08155, AT3G08160, GATL2, AT3G50790, AT3G08165, PSBO2, COR413-PM2, AT3G50845, AT3G50850, AT3G50860, AT3G50910, LPPepsilon1, XERO1, AT3G51000, AT3G51230, F3H, AT3G51250, AT3G51370, IQD20, AT3G51390,
AT3G51660, AT3G51670, AT3G51730, IMK2, AT3G51750, EM1, G4, SAC8, AT3G51890, CAM9, AT3G51980, AT3G51990, AT3G52030, NRPB11, AT3G52100, AT3G08230, AT3G52105, AT3G52110, AT3G52330, SPP2, FLA15, SYP122, AT3G52480, AT3G52605, AT3G52610,
AT3G52710, MIR5633, AT3G52730, AT3G52740, AT3G52830, MDAR1, PP2-A15, STV1, SRPK4, VPS37-1, LUT1, AT3G53170, NodGS, PAL2, AT3G53380, AT3G53390, AT3G53400, AT3G08345, AT3G53470, RAB8, AT3G53611, CHX20, AT3G53830, AKR4C11, AT3G53950
